E2F7 (E2F transcription factor 7)
Homo sapiens, ChEA3 tissue library, endocrine glands

Content: genes co-expressed with the factor in samples of this tissue

Co-expressed genes (300):
KRT79 LA16C-60H5.7 PMPCAP1 CNOT6LP1 CDCP1 ADAMTS6 INHBA HMGA1 SPATA31C2 GRPR IGHV1OR15-6 NF1P2 IL24 HMGA1P1 CNBD1 PADI1 PPP4R3C FGF7P1 USP24P1 SPANXA1 SPANXA2 GTF2IP8 RP11-756P10.7 RP11-1E11.2 VENTXP3
AC005336.4 HOXB9 ANKRD20A7P NFYAP1 RP11-456J20.1 UGT1A10 PATE3 ACTBL2 CTAG2 SLC6A15 CYP4F11 AJAP1 MYOCD PATE1 SLC4A7 OR51B4 SH3TC2 POTEF GTF2IP3 NAA11 OR51I1 ODAD2 RP11-32B5.2 TOX2 RP11-345K9.3
CTD-2010I16.1 UGT1A9 RTTN NXF2B PHF2P2 PANX3 MICAL2 RP11-460B17.1 CDH13 LVRN COL12A1 AC009133.23 SNX18P4 OR8C1P RP11-496I2.5 ADAM20P3 RUNX2 DGKH FGF2 RP11-344E13.1 RP11-566K19.8 SPANXC CSAG2 SNX18P5 MAGEB2
XAGE1A SPANXD PSG6 GABRR1 OR2J2 GMNC TMEM132A RP11-551G24.2 ANKRD33 NF1P6 NETO1 MAP1B CXADRP3 ITCH POPDC3 OR8B8 OR2H4P CD274 AC104389.31 UGT1A3 RPS20P15 TWF1 AC134915.1 TCP11X1 RPS3AP24
RP11-195B21.3 ARB2BP OR51B2 RP11-566K19.11 CR848007.5 RPL18AP3 RAB3B XAGE1B CH17-260O16.1 GOT2P1 RASSF8 OR51J1 PRKG2 TRAM2 RP11-100E13.3 FTH1P15 AL109923.1 RAI14 RP11-350E12.6 OSBPL8 MMP13 LHFPL2 RP11-170N16.2 APCDD1L HAO1
GJC1 COLEC10 FAR2P1 RP11-25J3.2 SPOCK1 IL13RA2 CENPIP1 HTR2C UGT1A2P OR51A10P UNC5D RP1-21O18.3 SPANXB1 PTGES3P5 RGS21 CCT5P1 ANKRD20A8P NOC2L RXFP2 PHLDA1 SNX18P9 MAGEC3 RP1-290F12.3 MYEOV TMED7-TICAM2
CXCL8 GAPDHP33 NCOA3 EDIL3 GPRIN1 HTN3 MID1 DOK5 BMS1P22 IL1A RCC1 MKX ADGRL4 RP11-142L1.3 CSN1S1 AC093616.4 SYNJ2 ANKRD30BP1 GLI3 RP11-59K5.1 FOXL1 CCDC144NL IPO7 HLA-V TRIO
EIF3FP1 SLC16A7 CTSLP8 PSG7 RP11-1E11.1 OR52D1 OR51K1P RP11-252I13.1 OR4K7P LYPD6 TP53TG5 IL1B DNAJB3P WSCD1 SNX19P2 UGT1A5 MAGEB1 ELL2 CPA4 AC008522.1 GULP1 CTD-2533G20.1 UBA6 ANKRD20A1 HNRNPA1P49
OR10D3 RP11-294C11.1 COL7A1 LHX1 OR51B3P ARSI GFPT2 F3 RP11-529K1.3 AL589743.1 MAPK6P3 KLF7 MTND4P27 OR51B5 OR8A1 MKI67P1 CXCL6 FLYWCH1P1 RPL41P2 ADORA2B OR8F1P HS3ST3A1 NCKAP5 DSPP MAPK6
GDNF RND3 DKK3 WTAPP1 SLFNL1 PRSS3 HNRNPA1P71 EIF1AXP2 PDCD1LG2 DDX43P1 RP11-697E23.1 UGT1A8 NBEAP1 PSG11 MRPL45P1 DNMT3B WFDC13 SPOCD1 ENTPD7 NAP1L4P1 BNIP3P4 CEACAMP10 RP4-633H17.2 NIPAL4 BAGE2
ZNF281 MTCO1P7 PSG3 SLC17A9 MMP3 BNC1 RP11-460N11.2 DUXAP9 CDA RP11-399F4.1 CLIC4 KRT38 ZNF697 SOX5P1 ULBP2 PSG9 IL33 AC171558.3 DRD3 ARSJ CLDN14 AL356585.1 AL356585.2 KRT34 OR8X1P
ANKRD50 PPP4R4 RXFP1 PLEKHA7 OR51B8P ANKRD20A9P SGCZ CTD-2083E4.5 GRAMD4P2 STX1A RESF1 SIX4 POTEI NXF2 AC171558.2 POLR3D RGMB RP11-35D5.4 ANO3 TPBG POTEM SERPINB7 THSD4 SOCS6 UBE2V1P12
